# GOBP_ATRIAL_SEPTUM_DEVELOPMENT

Organism: Homo sapiens
Source: MSigDB 2026.2.Hs, GO biological process

atrial septum development

Members (18):
- ACVR1 (activin A receptor type 1)
- ANK2 (ankyrin 2)
- BMPR2 (bone morphogenetic protein receptor type 2)
- DAND5 (DAN domain BMP antagonist family member 5)
- GATA4 (GATA binding protein 4)
- GJA5 (gap junction protein alpha 5)
- HEY2 (hes related family bHLH transcription factor with YRPW motif 2)
- ISL1 (ISL LIM homeobox 1)
- MDM4 (MDM4 regulator of p53)
- NKX2-5 (NK2 homeobox 5)
- NOTCH2 (notch receptor 2)
- NPHP3 (nephrocystin 3)
- SOX4 (SRY-box transcription factor 4)
- TBX20 (T-box transcription factor 20)
- TGFB2 (transforming growth factor beta 2)
- WNT11 (Wnt family member 11)
- WNT5A (Wnt family member 5A)
- ZFPM1 (zinc finger protein, FOG family member 1)

Exact source: GO:0003283
